# mononuclear cell proliferation

Organism: Homo sapiens
Source: Gene Ontology annotations
Aspect: biological process
Evidence codes: IC inferred by curator

The expansion of a mononuclear cell population by cell division. A mononuclear cell is a leukocyte with a single non-segmented nucleus in the mature form.

Genes annotated directly (1):
- ACE (angiotensin I converting enzyme): involved in, IC PMID:7876104

Further genes annotated to more specific terms (43):
CD70, CD209, HSPD1, TNFSF18, PTPRC, TNFRSF14, GJA1, SLAMF1, DOCK8, MEF2C, SLC11A1, CD180, LILRB1, HELLS, EMP2, PCYT1A, PIK3CG, NFKBIZ, MS4A1, MSN, EBI3, ELF4, CD40, CD40LG, FLT3,
LMBR1L, LYN, VAV1, PPP3CB, GAPT, IGHE, CD79A, IFNB1, RASGRP1, TNFSF14, TNFRSF4, BTN3A1, ICAM3, CR2, CTPS1, BCL2, IL10, CD19

Identifier: GO:0032943
Parent terms: is a leukocyte proliferation
Child terms with annotated genes: lymphocyte proliferation (43)
